Mycobacterium Malmoense
Homo sapiens, Enrichr library Rare Diseases AutoRIF Gene Lists

Set type: genes associated with a disease
Resource: https://amp.pharm.mssm.edu/geneshot/

Genes (22):
MSC BCR MAL NUCLEOLIN RPSA STATH CD1A LIPA POLE CD4 NFKBIA STAR CD1E NTM VDR ADM CD1D KIT TOP2A DBH TANK CFP
